Disease: meninges sarcoma
Species: Drosophila melanogaster
Database: Alliance of Genome Resources disease annotations
Identifier: DOID:7614
Synonyms: meningeal sarcoma; sarcoma of meninges
Parent terms: is a central nervous system sarcoma; is a meningioma
Evidence codes: IEA electronic annotation

Associated genes (1):
- p53 (p53): implicated via orthology, IEA based on Tp53 (Rno)
